peripheral nervous system
Homo sapiens, Harmonizome dataset TISSUES Curated Tissue Protein Expression Evidence Scores

The peripheral nervous system (PNS) connects the central nervous system (CNS) to sensory organs (such as the eye and ear), other organs of the body, muscles, blood vessels and glands. (BRENDA Tissue and Enzyme Source Ontology, BTO_0001028)

Set type: tissue
Association: protein-tissue associations by integrating evidence from manual literature curation
Measurement: association by literature curation

Genes (192):
FAM180B, CTNNA2, ERC2, FKBP9, FBXL4, BRD2, TMEM267, RTTN, GGT5, MPPE1, PRX, C11orf52, ABCG2, NPIPB3, KANSL1, SLC25A4, RAB5B, DUSP10, CPSF4, BMPR1B, ZNF774, GRK2, WLS, COL18A1, SLN,
ALKBH3, TADA2B, ZNF768, DNM1, FAM107B, SLC35D3, CCT7, ZNF784, LMOD1, HOXD8, TMEM120A, UBQLN4, TEFM, RPL3, ACTN2, RAB13, SGPP1, TMEM81, MYOM2, CLTC, MAU2, VGF, HSPA1B, KANSL3, EIF4G3,
DVL1, MGAT5B, TNRC6A, CCDC80, MEMO1, THBS4, TMEM150A, SH3BGRL, SPARC, SORBS3, FXR2, CEP170B, DNALI1, YWHAZ, ALPL, ZNF83, DNMT3A, ASPNAT, EGFLAM, HSPA1A, RAMP3, GSTM5, TBC1D10B, GNAZ, TAB1,
SDAD1, MYO5C, ECEL1, GPAT3, CYB561, AOC3, MUM1, SFXN1, CERCAM, DLG5, SYT1, MFAP4, GALNT1, DCAF12, BTNL9, ZNF608, APOBEC2, VIT, MCAM, HJV, LMO4, BRCA1, NBAS, CCDC125, RUSC2,
ARHGAP36, SOX18, MAP3K3, RTN1, IL4I1, CRTC2, NR1D1, PICALM, LGALS7, OLFM4, PLVAP, DUSP15, LGALS7B, MPZ, NISCH, ABLIM2, TMPRSS2, SMIM29, RNPEPL1, ATAD1, UBE2E3, ZNF703, KCNK12, C1S, ZNF554,
AHCYL1, SREK1IP1, LUC7L3, CLUH, C7, MGAT4B, LITAF, HDAC7, CEP78, MFSD6, MFAP1, CKMT1A, SEC31A, EGR1, RPL3L, CERK, ATF7IP, ARHGEF16, ADAMTSL2, FBXO38, MAGEE1, ZNF839, CKMT1B, SFRP5, CADPS,
FHOD3, SEPHS1, SLC45A3, PARP6, SBDS, LIMS2, DLGAP4, MIR1244-1, FAM133B, CHCHD2, SETX, ADRA2A, MAP6, PEG10, SLTM, KCNH5, PSMC3, SELENOW, MMRN1, OLFML2B, CSTF3, ZCCHC24, THSD1, MPHOSPH8, CBX7,
RGN, GPIHBP1, NMUR1, SOX9, INF2, ETFRF1, HCFC1R1, ZNF544, IFT54, SFI1, TNFRSF1B, TEAD3, KLK3, TNPO2, SPRY1, SUGP1, SLC1A4
